TRAPPC4
Homo sapiens, miEAA, NPInter mature

microRNAs (9):
hsa-miR-1178-3p, hsa-miR-1228-3p, hsa-miR-1276, hsa-miR-342-3p, hsa-miR-4277, hsa-miR-4284, hsa-miR-520a-3p, hsa-miR-525-3p, hsa-miR-942-5p
